Organism: Homo sapiens
Source: Enrichr library lncHUB lncRNA Co-Expression
Set type: genes whose expression correlates most with the named gene across public RNA-seq samples
Resource: https://amp.pharm.mssm.edu/lnchub/

Genes (100):
- CDS1 (CDP-diacylglycerol synthase 1)
- TBX22 (T-box transcription factor 22)
- DIO2 (iodothyronine deiodinase 2)
- PTPN4 (protein tyrosine phosphatase non-receptor type 4)
- PPP1R13B (protein phosphatase 1 regulatory subunit 13B)
- ABTB3 (ankyrin repeat and BTB domain containing 3)
- EIF2B2 (eukaryotic translation initiation factor 2B subunit beta)
- NKX6-1 (NK6 homeobox 1)
- AFF1 (ALF transcription elongation factor 1)
- FBXL17 (F-box and leucine rich repeat protein 17)
- BMP8A (bone morphogenetic protein 8a)
- RAP1GAP (RAP1 GTPase activating protein)
- CMTM4 (CKLF like MARVEL transmembrane domain containing 4)
- FOXE1 (forkhead box E1)
- RGS16 (regulator of G protein signaling 16)
- CYRIA (CYFIP related Rac1 interactor A)
- LRRC2 (leucine rich repeat containing 2)
- PLPP3 (phospholipid phosphatase 3)
- C22orf39 (chromosome 22 open reading frame 39)
- TSHR (thyroid stimulating hormone receptor)
- OTOS (otospiralin)
- FHDC1 (FH2 domain containing 1)
- CREB3L2 (cAMP responsive element binding protein 3 like 2)
- FNDC1 (fibronectin type III domain containing 1)
- SYTL3 (synaptotagmin like 3)
- SDC2 (syndecan 2)
- TMT1A (thiol methyltransferase 1A)
- PAX8 (paired box 8)
- FAM167A (family with sequence similarity 167 member A)
- PDE8B (phosphodiesterase 8B)
- PXK (PX domain containing serine/threonine kinase like)
- SLC25A29 (solute carrier family 25 member 29)
- TRMT9B (tRNA methyltransferase 9B (putative))
- HOMER1 (homer scaffold protein 1)
- TRIM58 (tripartite motif containing 58)
- KLHL3 (kelch like family member 3)
- PFKFB2 (6-phosphofructo-2-kinase/fructose-2,6-biphosphatase 2)
- IYD (iodotyrosine deiodinase)
- DGKI (diacylglycerol kinase iota)
- HHEX (hematopoietically expressed homeobox)
- NALF2 (NALCN channel auxiliary factor 2)
- HIRA (histone cell cycle regulator)
- ADIG (adipogenin)
- ZNF770 (zinc finger protein 770)
- RGS8 (regulator of G protein signaling 8)
- C16orf89 (chromosome 16 open reading frame 89)
- TXNL1 (thioredoxin like 1)
- ST3GAL1 (ST3 beta-galactoside alpha-2,3-sialyltransferase 1)
- EGR2 (early growth response 2)
- SORBS2 (sorbin and SH3 domain containing 2)
- SLC26A7 (solute carrier family 26 member 7)
- ADCY9 (adenylate cyclase 9)
- WSCD2 (WSC domain sialate O sulfotransferase 2)
- ZNF804B (zinc finger protein 804B)
- ID4 (inhibitor of DNA binding 4)
- TMEM233 (transmembrane protein 233)
- AKT2 (AKT serine/threonine kinase 2)
- SLC20A2 (solute carrier family 20 member 2)
- CPQ (carboxypeptidase Q)
- SNTA1 (syntrophin alpha 1)
- ST6GAL2 (ST6 beta-galactoside alpha-2,6-sialyltransferase 2)
- CERT1 (ceramide transporter 1)
- TPO (thyroid peroxidase)
- CLN5 (CLN5 lysosomal BMP synthase)
- WDR72 (WD repeat domain 72)
- PTPN21 (protein tyrosine phosphatase non-receptor type 21)
- LIPG (lipase G, endothelial type)
- DUOX1 (dual oxidase 1)
- NPNT (nephronectin)
- CRYBG3 (crystallin beta-gamma domain containing 3)
- OR2W3 (olfactory receptor family 2 subfamily W member 3)
- WDR41 (WD repeat domain 41)
- RSPH6A (radial spoke head 6 homolog A)
- MTCH1 (mitochondrial carrier 1)
- ZMAT4 (zinc finger matrin-type 4)
- SLC26A4 (solute carrier family 26 member 4)
- STIM1 (stromal interaction molecule 1)
- GTF2A1 (general transcription factor IIA subunit 1)
- KCNQ1 (potassium voltage-gated channel subfamily Q member 1)
- RIOX2 (ribosomal oxygenase 2)
- AFAP1L2 (actin filament associated protein 1 like 2)
- C16orf46 (chromosome 16 open reading frame 46)
- DUOXA1 (dual oxidase maturation factor 1)
- CLIP1 (CAP-Gly domain containing linker protein 1)
- KCNJ16 (potassium inwardly rectifying channel subfamily J member 16)
- RTP2 (receptor transporter protein 2)
- CLIC3 (CLIC family member 3)
- TPMT (thiopurine S-methyltransferase)
- DIO1 (iodothyronine deiodinase 1)
- REEP5 (receptor accessory protein 5)
- MATN2 (matrilin 2)
- PLA2R1 (phospholipase A2 receptor 1)
- TG (thyroglobulin)
- IPCEF1 (interaction protein for cytohesin exchange factors 1)
- INPP5J (inositol polyphosphate-5-phosphatase J)
- CSGALNACT1 (chondroitin sulfate N-acetylgalactosaminyltransferase 1)
- UST (uronyl 2-sulfotransferase)
- BCAP29 (B cell receptor associated protein 29)
- SELENOV (selenoprotein V)
- LPCAT2 (lysophosphatidylcholine acyltransferase 2)

Gene set: DIO2-AS1
